Organism: Homo sapiens
Source: Harmonizome dataset GeneSigDB Published Gene Signatures
Set type: PubMedID
Association: gene-PubMedID associations by PubMedID of publication reporting gene signature
Measurement: association by data aggregation

Genes (73):
- HSDL1 (hydroxysteroid dehydrogenase like 1)
- TARBP2 (TARBP2 subunit of RISC loading complex)
- RSU1 (Ras suppressor protein 1)
- PSMB10 (proteasome 20S subunit beta 10)
- RAB5C (RAB5C, member RAS oncogene family)
- YWHAE (tyrosine 3-monooxygenase/tryptophan 5-monooxygenase activation protein epsilon)
- PTPN22 (protein tyrosine phosphatase non-receptor type 22)
- SGCG (sarcoglycan gamma)
- INA (internexin neuronal intermediate filament protein alpha)
- TCOF1 (treacle ribosome biogenesis factor 1)
- CAPN10 (calpain 10)
- NFATC2IP (nuclear factor of activated T cells 2 interacting protein)
- PTPRC (protein tyrosine phosphatase receptor type C)
- RPL7A (ribosomal protein L7a)
- ITPR3 (inositol 1,4,5-trisphosphate receptor type 3)
- BTG1 (BTG anti-proliferation factor 1)
- ZMAT2 (zinc finger matrin-type 2)
- CASP4 (caspase 4)
- EIF4B (eukaryotic translation initiation factor 4B)
- ADNP (activity dependent neuroprotector homeobox)
- GNPAT (glyceronephosphate O-acyltransferase)
- CDC42BPB (CDC42 binding protein kinase beta)
- MCM4 (minichromosome maintenance complex component 4)
- ILF2 (interleukin enhancer binding factor 2)
- SERPINA1 (serpin family A member 1)
- VPS4B (vacuolar protein sorting 4 homolog B)
- APOA5 (apolipoprotein A5)
- LAIR2 (leukocyte associated immunoglobulin like receptor 2)
- MGAT2 (alpha-1,6-mannosyl-glycoprotein 2-beta-N-acetylglucosaminyltransferase)
- KRT10 (keratin 10)
- PSMD13 (proteasome 26S subunit, non-ATPase 13)
- STAT1 (signal transducer and activator of transcription 1)
- TSKS (testis specific serine kinase substrate)
- YWHAZ (tyrosine 3-monooxygenase/tryptophan 5-monooxygenase activation protein zeta)
- MRPL3 (mitochondrial ribosomal protein L3)
- PCBD2 (pterin-4 alpha-carbinolamine dehydratase 2)
- SCFD1 (sec1 family domain containing 1)
- MOAP1 (modulator of apoptosis 1)
- UBE2E3 (ubiquitin conjugating enzyme E2 E3)
- RGS6 (regulator of G protein signaling 6)
- UGDH (UDP-glucose 6-dehydrogenase)
- ATP5F1A (ATP synthase F1 subunit alpha)
- RAB2A (RAB2A, member RAS oncogene family)
- EIF4A1 (eukaryotic translation initiation factor 4A1)
- GNAS (GNAS complex locus)
- BPTF (bromodomain PHD finger transcription factor)
- ATP6V1G2 (ATPase H+ transporting V1 subunit G2)
- SLC25A31 (solute carrier family 25 member 31)
- EIF4A2 (eukaryotic translation initiation factor 4A2)
- NACA (nascent polypeptide associated complex subunit alpha)
- TIAL1 (TIA1 cytotoxic granule associated RNA binding protein like 1)
- DPM1 (dolichyl-phosphate mannosyltransferase subunit 1, catalytic)
- LAMB3 (laminin subunit beta 3)
- GALR1 (galanin receptor 1)
- RASL12 (RAS like family 12)
- ISL1 (ISL LIM homeobox 1)
- HARS1 (histidyl-tRNA synthetase 1)
- SLC15A2 (solute carrier family 15 member 2)
- ADSS2 (adenylosuccinate synthase 2)
- TTC1 (tetratricopeptide repeat domain 1)
- SGIP1 (SH3GL interacting endocytic adaptor 1)
- CSDE1 (cold shock domain containing E1)
- TOP2B (DNA topoisomerase II beta)
- OTUD5 (OTU deubiquitinase 5)
- ARF4 (ARF GTPase 4)
- PAX3 (paired box 3)
- ULBP3 (UL16 binding protein 3)
- GRHPR (glyoxylate and hydroxypyruvate reductase)
- CDKN3 (cyclin dependent kinase inhibitor 3)
- CACFD1 (calcium channel flower domain containing 1)
- NFE2L2 (NFE2 like bZIP transcription factor 2)
- POGK (pogo transposable element derived with KRAB domain)
- MMAB (metabolism of cobalamin associated B)

Set: 18691415-Table5c
Study: PMID:18691415
Link: http://genesigdb.org/genesigdb/signaturedetail.jsp?signatureId=18691415-Table5c
